Gene set: decreased myeloid dendritic cell number
Species: Mus musculus (genes given as human orthologs)
Database: Harmonizome dataset MPO Gene-Phenotype Associations
Description: reduction in the number of phagocytic cells of the myeloid lineage that capture antigens in the periphery and then migrate to the lymphoid organs and secrete cytokines to initiate immune responses (Mammalian Phenotype Ontology, MP_0008122)
Link: http://www.informatics.jax.org/searches/Phat.cgi?id=MP:0008122
Set type: phenotype
Association: gene-phenotype associations from phenotyping studies of knockout mice
Measurement: association by various assays depending on phenotype

Genes (18):
IL34, SPPL2A, CD207, TGFB1, CSF1, JAK3, CLEC10A, BATF3, STK4, IL2RG, RUNX3, CSF1R, ITGB6, NFKB1, TNFSF11, NFKB2, GPR183, FLT3LG
